Organism: Homo sapiens
Source: ChEA3 tissue library, colon
Content: genes co-expressed with the factor in samples of this tissue

Co-expressed genes (300):
DGKB, CNTLN, MBD5, SHPRH, ZBTB37, REV3L, PHC3, SMAD2, ZNF280D, EYS, ZNF519, NEGR1, POU5F2, YAF2, TMEM67, FRK, RP11-124L9.2, PIAS2, RP11-386I23.1, RP11-749H20.3, STK33, NPAP1, KCNB1, GJC1, SLC16A7,
TEX9, ESYT3, ARID1B, ZDHHC15, RP11-646I6.3, MIPOL1, ABCA9, ZNF483, ODF2L, WTIP, ZNF670-ZNF695, RPAP2, SHC4, PLCB1, ADGRG2, METTL8, ASPA, AL023806.1, GPR151, MDM4, AC016712.1, CFLAR, ASB3, DNAJC10, ORC4,
PRDM5, RBMS3, DDHD1, SEPTIN14, FAM241A, MAGI2, CROCCP3, RP11-203I2.2, NEK5, INTU, AC000367.1, ZNF559, RP11-455G16.1, AP4S1, N4BP2L2, AGO3, CSPG4P12, ZNF37BP, KYNU, ZNF562, SEC14L6, FAM227A, PUS7L, GPLD1, UNC80,
MMS22L, HOATZ, CYB5R4, TIGD1, ZSCAN30, IRAK1BP1, APOL4, UGGT2, SOD2, TCTN1, STARD9, RP11-74M13.4, ZNF37A, ZNF470, WHAMMP2, ASB18, RICTOR, ABCA6, CCDC125, CAPS2, MYCBPAP, CLN5, CPLANE1, SPEF2, ADAM32,
PKD1L2, BBIP1, ZNF788P, RGS17, RANBP17, TMEM212, CCDC158, RP11-169L17.3, VPS13B, OPA3, RYR3, HOOK3, ZNF549, ZNF333, ZNF791, KIAA1328, MTO1, TMC2, NEDD4, ZNF431, POTEI, PATE4, ZNF891, GADL1, SLFN12L,
BCAS3, ADCY2, CC2D2A, PDE4DIP, ZNF527, PLEKHA5, ARHGAP28, ATP9B, ARL17B, FGF13, RP11-453N18.1, PPM1K, OR7D2, FTO, INO80C, FOXL2NB, FAM228B, TBC1D32, TTC7B, CCDC144A, SZT2, PFN1P2, PCDHGA1, FER, ICA1L,
DNAJB7, AC008132.13, CYSLTR1, TYW5, ZNF667, PAAF1, RP11-44D5.1, XRCC2, ZNF382, ZNF660, HELB, EFCAB6, CCDC144BP, LRCH3, STK3, CA6, SLC2A11, PIK3C3, INTS6, TTLL7, ZNF268, MORC4, SRGAP1, CCDC122, SERPINB10,
ADAMTSL3, AC156455.2, PCDHA10, WDR17, WDPCP, KIAA2012, RP11-99A14.1, ARSG, SRD5A1, HTN1, PCNX4, HERC4, RHD, ZNF426, TRMT9B, CFAP69, RILPL2, PPIP5K2, KRABD5, TPRXL, MYO15A, CABP4, LRP1B, SPATA6L, SFT2D2,
ALG11, RNF115, LRIG2, KLRD1, OLAH, USP8, MTRFR, WHAMMP3, ZNF480, CDIN1, SYNE1, OLA1P3, CFAP251, EFCAB3, RP11-111M22.2, ZNF208, ZNF546, THAP6, TPH2, NFX1, RP11-492D6.3, CHST12, OR11A1, CCDC171, NME7,
CYP46A1, PTGIR, ZNF611, CTD-2554C21.2, KLF8, PGBD4, GPR155, SSTR2, COL10A1, MPV17L, RP11-307A17.2, DYNAP, LCLAT1, ZNF766, CA5B, FNTA, DRC8, SCAND2P, TPTE2P2, ZNF85, HNRNPA1P54, RBM43, MTHFD2P1, ZNF829, CYB5R5,
RP4-673D20.3, TMEM45A, SCAI, TTN, AS3MT, ATM, NANOG, CRYBB2P1, PCDHB13, S100PBP, POLK, CACNG8, TOGARAM2, LINC02210, SCD5, ESR2, RFTN2, PBX1, AOPEP, AAK1, POLN, RP5-1000K24.2, ZNF430, OPRD1, FAM186A,
ZNF835, ZNF8, KIR3DX1, RP11-9J18.1, ACOXL, KCNC4, DENND2C, CSMD3, RP11-483G21.3, SCHIP1, STARD8, TAS2R4, TMEM116, SLC1A6, C1orf167, CFAP54, SFXN2, ZNF493, ZNF385D, NTRK3, TCEANC2, TMEM182, ZNF383, PCBD2, CFAP92

Transcription factor: TSHZ2 (teashirt zinc finger homeobox 2)
